Transcription factor: tbx16 (T-box transcription factor 16)
Species: Danio rerio
Database: TFLink, small- and large-scale evidence

Targets (11):
- ripply1 (ripply transcriptional repressor 1)
- cyp2u1 (cytochrome P450 family 2 subfamily U member 1)
- si:dkey-23k10.2 (si:dkey-23k10.2)
- has3 (hyaluronan synthase 3)
- esr2a (estrogen receptor 2a)
- smarcb1b (SWI/SNF related BAF chromatin remodeling complex subunit B1b)
- dyrk1b (dual specificity tyrosine phosphorylation regulated kinase 1B)
- syngap1a (synaptic Ras GTPase activating protein 1a)
- tll1 (tolloid-like 1)
- sparc (secreted protein, acidic, cysteine-rich (osteonectin))
- dpy19l1l (dpy-19-like 1, like (H. sapiens))
